GO term: sulfur oxidation
Species: Canis lupus familiaris
Database: Gene Ontology annotations
Description: The chemical reactions and pathways resulting the addition of oxygen to elemental sulfur.
Identifier: GO:0019417
Synonyms: sulphur oxidation
Parent terms: is a sulfur compound metabolic process
Aspect: biological process
Evidence codes: IEA electronic annotation

Genes annotated directly (3):
- FMO1 (flavin containing dimethylaniline monoxygenase 1): involved in, IEA
- FMO2 (flavin containing dimethylaniline monoxygenase 2): involved in, IEA
- MICAL1 (microtubule associated monooxygenase, calponin and LIM domain containing 1): involved in, IEA
